Gene list: fatty-acyl-CoA metabolic process
Species: Homo sapiens
Database: Harmonizome dataset GO Biological Process Annotations 2023
Description: The chemical reactions and pathways involving a fatty-acyl-CoA, any derivative of coenzyme A in which the sulfhydryl group is in thiolester linkage with a fatty-acyl group. (Gene Ontology, GO_0035337)
Link: http://amigo.geneontology.org/amigo/term/GO_0035337
Set type: biological process
Association: gene-biological process associations from curated gene annotations
Measurement: association by literature curation

Genes (19):
- ACACA (acetyl-CoA carboxylase alpha)
- ACSL3 (acyl-CoA synthetase long chain family member 3)
- ACSL4 (acyl-CoA synthetase long chain family member 4)
- ACSM2A (acyl-CoA synthetase medium chain family member 2A)
- DGAT1 (diacylglycerol O-acyltransferase 1)
- DGAT2 (diacylglycerol O-acyltransferase 2)
- FAR1 (fatty acyl-CoA reductase 1)
- FAR2 (fatty acyl-CoA reductase 2)
- FITM2 (fat storage inducing transmembrane protein 2)
- GCDH (glutaryl-CoA dehydrogenase)
- HSD17B4 (hydroxysteroid 17-beta dehydrogenase 4)
- HTD2 (hydroxyacyl-thioester dehydratase type 2)
- NUDT19 (nudix hydrolase 19)
- NUDT7 (nudix hydrolase 7)
- PPT1 (palmitoyl-protein thioesterase 1)
- PPT2 (palmitoyl-protein thioesterase 2)
- SLC25A1 (solute carrier family 25 member 1)
- SLC27A2 (solute carrier family 27 member 2)
- THEM5 (thioesterase superfamily member 5)
